# retinol metabolic process (GO:0042572)

Organism: Homo sapiens
Source: miEAA, GO Annotations indirect mature

microRNAs (451):
hsa-let-7a-3p, hsa-let-7b-3p, hsa-let-7b-5p, hsa-let-7f-1-3p, hsa-miR-103a-2-5p, hsa-miR-106a-5p, hsa-miR-1202, hsa-miR-122-5p, hsa-miR-1231, hsa-miR-1236-5p, hsa-miR-1238-3p, hsa-miR-124-3p, hsa-miR-1261, hsa-miR-1264, hsa-miR-1265, hsa-miR-1268a, hsa-miR-1268b, hsa-miR-1273h-3p, hsa-miR-1273h-5p, hsa-miR-1277-5p, hsa-miR-1285-5p, hsa-miR-1286, hsa-miR-1289, hsa-miR-129-5p, hsa-miR-1292-3p,
hsa-miR-1299, hsa-miR-1302, hsa-miR-1304-3p, hsa-miR-130a-3p, hsa-miR-130b-3p, hsa-miR-130b-5p, hsa-miR-132-3p, hsa-miR-1323, hsa-miR-141-3p, hsa-miR-142-5p, hsa-miR-143-3p, hsa-miR-143-5p, hsa-miR-1470, hsa-miR-148a-5p, hsa-miR-148b-5p, hsa-miR-149-3p, hsa-miR-155-5p, hsa-miR-181a-2-3p, hsa-miR-1827, hsa-miR-183-5p, hsa-miR-187-5p, hsa-miR-18a-5p, hsa-miR-18b-5p, hsa-miR-190a-3p, hsa-miR-1910-3p,
hsa-miR-193b-5p, hsa-miR-194-5p, hsa-miR-196a-3p, hsa-miR-196a-5p, hsa-miR-197-3p, hsa-miR-1976, hsa-miR-19b-3p, hsa-miR-200a-3p, hsa-miR-200b-3p, hsa-miR-200c-3p, hsa-miR-200c-5p, hsa-miR-203b-3p, hsa-miR-204-3p, hsa-miR-2053, hsa-miR-208a-5p, hsa-miR-208b-5p, hsa-miR-21-5p, hsa-miR-2115-3p, hsa-miR-214-3p, hsa-miR-214-5p, hsa-miR-216a-5p, hsa-miR-216b-5p, hsa-miR-218-5p, hsa-miR-219a-5p, hsa-miR-221-3p,
hsa-miR-221-5p, hsa-miR-223-5p, hsa-miR-224-5p, hsa-miR-2276-3p, hsa-miR-24-3p, hsa-miR-26b-5p, hsa-miR-27a-3p, hsa-miR-27b-3p, hsa-miR-296-3p, hsa-miR-297, hsa-miR-29b-1-5p, hsa-miR-300, hsa-miR-301a-3p, hsa-miR-301b-3p, hsa-miR-3064-3p, hsa-miR-3065-3p, hsa-miR-30a-5p, hsa-miR-30b-3p, hsa-miR-3120-5p, hsa-miR-3124-3p, hsa-miR-3128, hsa-miR-3135b, hsa-miR-3148, hsa-miR-3149, hsa-miR-3158-5p,
hsa-miR-3165, hsa-miR-3166, hsa-miR-3170, hsa-miR-3174, hsa-miR-3184-3p, hsa-miR-3187-3p, hsa-miR-3189-5p, hsa-miR-3191-5p, hsa-miR-3192-5p, hsa-miR-3198, hsa-miR-32-3p, hsa-miR-330-3p, hsa-miR-335-5p, hsa-miR-337-3p, hsa-miR-340-5p, hsa-miR-34a-5p, hsa-miR-34b-3p, hsa-miR-34c-5p, hsa-miR-361-5p, hsa-miR-3612, hsa-miR-3619-5p, hsa-miR-3620-3p, hsa-miR-3652, hsa-miR-3662, hsa-miR-3663-5p,
hsa-miR-3664-5p, hsa-miR-3665, hsa-miR-3666, hsa-miR-3671, hsa-miR-3680-5p, hsa-miR-3682-5p, hsa-miR-3689a-3p, hsa-miR-3689b-3p, hsa-miR-3689c, hsa-miR-3690, hsa-miR-3692-3p, hsa-miR-370-3p, hsa-miR-374c-5p, hsa-miR-375-3p, hsa-miR-376a-3p, hsa-miR-376a-5p, hsa-miR-376b-3p, hsa-miR-376b-5p, hsa-miR-376c-3p, hsa-miR-376c-5p, hsa-miR-378a-3p, hsa-miR-378b, hsa-miR-378c, hsa-miR-378d, hsa-miR-378e,
hsa-miR-378f, hsa-miR-378h, hsa-miR-378i, hsa-miR-381-3p, hsa-miR-383-3p, hsa-miR-384, hsa-miR-3922-5p, hsa-miR-3924, hsa-miR-3940-5p, hsa-miR-3944-5p, hsa-miR-3972, hsa-miR-3973, hsa-miR-3976, hsa-miR-411-5p, hsa-miR-422a, hsa-miR-4252, hsa-miR-4254, hsa-miR-4263, hsa-miR-4267, hsa-miR-4279, hsa-miR-4280, hsa-miR-4282, hsa-miR-4284, hsa-miR-4287, hsa-miR-4288,
hsa-miR-429, hsa-miR-4294, hsa-miR-4295, hsa-miR-4298, hsa-miR-4309, hsa-miR-4314, hsa-miR-4318, hsa-miR-4328, hsa-miR-4418, hsa-miR-4422, hsa-miR-4423-5p, hsa-miR-4430, hsa-miR-4435, hsa-miR-4436b-5p, hsa-miR-4438, hsa-miR-4443, hsa-miR-4445-5p, hsa-miR-4464, hsa-miR-4469, hsa-miR-4476, hsa-miR-4477b, hsa-miR-4484, hsa-miR-449a, hsa-miR-449b-5p, hsa-miR-4505,
hsa-miR-4507, hsa-miR-4514, hsa-miR-452-5p, hsa-miR-4527, hsa-miR-4534, hsa-miR-4537, hsa-miR-454-3p, hsa-miR-455-3p, hsa-miR-4638-3p, hsa-miR-4645-5p, hsa-miR-4646-5p, hsa-miR-4666a-3p, hsa-miR-4666a-5p, hsa-miR-4667-3p, hsa-miR-4673, hsa-miR-4676-3p, hsa-miR-4676-5p, hsa-miR-4677-3p, hsa-miR-4679, hsa-miR-4680-5p, hsa-miR-4685-3p, hsa-miR-4692, hsa-miR-4701-5p, hsa-miR-4705, hsa-miR-4708-5p,
hsa-miR-4715-3p, hsa-miR-4716-5p, hsa-miR-4719, hsa-miR-4720-5p, hsa-miR-4722-5p, hsa-miR-4728-5p, hsa-miR-4731-5p, hsa-miR-4732-3p, hsa-miR-4735-3p, hsa-miR-4735-5p, hsa-miR-4738-3p, hsa-miR-4748, hsa-miR-4749-3p, hsa-miR-4753-3p, hsa-miR-4753-5p, hsa-miR-4755-3p, hsa-miR-4756-3p, hsa-miR-4758-3p, hsa-miR-4760-5p, hsa-miR-4764-5p, hsa-miR-4765, hsa-miR-4768-5p, hsa-miR-4770, hsa-miR-4771, hsa-miR-4775,
hsa-miR-4776-3p, hsa-miR-4778-3p, hsa-miR-4781-3p, hsa-miR-4782-3p, hsa-miR-4793-3p, hsa-miR-4799-3p, hsa-miR-4799-5p, hsa-miR-4803, hsa-miR-5006-5p, hsa-miR-5007-5p, hsa-miR-5011-5p, hsa-miR-504-3p, hsa-miR-508-3p, hsa-miR-508-5p, hsa-miR-5087, hsa-miR-5089-3p, hsa-miR-5089-5p, hsa-miR-509-3-5p, hsa-miR-509-5p, hsa-miR-510-3p, hsa-miR-511-3p, hsa-miR-511-5p, hsa-miR-513a-5p, hsa-miR-514a-5p, hsa-miR-515-5p,
hsa-miR-5186, hsa-miR-5193, hsa-miR-519a-3p, hsa-miR-519b-3p, hsa-miR-519c-3p, hsa-miR-519d-5p, hsa-miR-519e-5p, hsa-miR-542-3p, hsa-miR-548a-5p, hsa-miR-548ab, hsa-miR-548ad-5p, hsa-miR-548ae-5p, hsa-miR-548ak, hsa-miR-548am-5p, hsa-miR-548an, hsa-miR-548ap-5p, hsa-miR-548aq-5p, hsa-miR-548ar-5p, hsa-miR-548as-5p, hsa-miR-548au-3p, hsa-miR-548au-5p, hsa-miR-548ay-5p, hsa-miR-548b-5p, hsa-miR-548bb-5p, hsa-miR-548c-5p,
hsa-miR-548d-5p, hsa-miR-548e-5p, hsa-miR-548h-5p, hsa-miR-548i, hsa-miR-548j-5p, hsa-miR-548o-3p, hsa-miR-548o-5p, hsa-miR-548s, hsa-miR-548w, hsa-miR-548y, hsa-miR-551b-5p, hsa-miR-5571-3p, hsa-miR-5579-3p, hsa-miR-5580-3p, hsa-miR-5586-3p, hsa-miR-5588-5p, hsa-miR-5589-5p, hsa-miR-559, hsa-miR-5590-3p, hsa-miR-561-5p, hsa-miR-567, hsa-miR-568, hsa-miR-5693, hsa-miR-5695, hsa-miR-5698,
hsa-miR-5699-5p, hsa-miR-575, hsa-miR-576-5p, hsa-miR-5787, hsa-miR-585-3p, hsa-miR-588, hsa-miR-590-3p, hsa-miR-590-5p, hsa-miR-591, hsa-miR-606, hsa-miR-607, hsa-miR-6078, hsa-miR-6088, hsa-miR-6124, hsa-miR-6128, hsa-miR-6131, hsa-miR-6134, hsa-miR-6165, hsa-miR-618, hsa-miR-619-5p, hsa-miR-627-3p, hsa-miR-628-3p, hsa-miR-632, hsa-miR-6499-3p, hsa-miR-650,
hsa-miR-6501-5p, hsa-miR-6503-5p, hsa-miR-6504-3p, hsa-miR-6506-5p, hsa-miR-6509-3p, hsa-miR-6509-5p, hsa-miR-6511a-5p, hsa-miR-6512-3p, hsa-miR-6514-3p, hsa-miR-6514-5p, hsa-miR-6516-5p, hsa-miR-653-5p, hsa-miR-655-3p, hsa-miR-657, hsa-miR-660-3p, hsa-miR-665, hsa-miR-670-3p, hsa-miR-6720-5p, hsa-miR-6722-5p, hsa-miR-6741-5p, hsa-miR-6742-5p, hsa-miR-6753-3p, hsa-miR-6757-3p, hsa-miR-676-5p, hsa-miR-6760-3p,
hsa-miR-6766-3p, hsa-miR-6768-3p, hsa-miR-6776-3p, hsa-miR-6776-5p, hsa-miR-6777-3p, hsa-miR-6779-5p, hsa-miR-6780a-5p, hsa-miR-6785-5p, hsa-miR-6790-3p, hsa-miR-6793-5p, hsa-miR-6799-5p, hsa-miR-6807-5p, hsa-miR-6809-3p, hsa-miR-6811-3p, hsa-miR-6817-3p, hsa-miR-6821-3p, hsa-miR-6830-3p, hsa-miR-6833-3p, hsa-miR-6835-3p, hsa-miR-6841-5p, hsa-miR-6847-3p, hsa-miR-6849-3p, hsa-miR-6854-5p, hsa-miR-6855-5p, hsa-miR-6865-3p,
hsa-miR-6867-3p, hsa-miR-6868-5p, hsa-miR-6873-3p, hsa-miR-6874-3p, hsa-miR-6875-3p, hsa-miR-6876-5p, hsa-miR-6879-3p, hsa-miR-6881-3p, hsa-miR-6882-5p, hsa-miR-6883-5p, hsa-miR-6884-3p, hsa-miR-6885-3p, hsa-miR-6887-3p, hsa-miR-6888-3p, hsa-miR-6890-3p, hsa-miR-6893-3p, hsa-miR-7-5p, hsa-miR-7106-5p, hsa-miR-7107-3p, hsa-miR-7110-3p, hsa-miR-7113-3p, hsa-miR-7151-3p, hsa-miR-7158-3p, hsa-miR-744-3p, hsa-miR-759,
hsa-miR-761, hsa-miR-766-3p, hsa-miR-7703, hsa-miR-7705, hsa-miR-7856-5p, hsa-miR-7975, hsa-miR-7977, hsa-miR-802, hsa-miR-8055, hsa-miR-8061, hsa-miR-8068, hsa-miR-8073, hsa-miR-8082, hsa-miR-8084, hsa-miR-873-5p, hsa-miR-874-5p, hsa-miR-875-3p, hsa-miR-875-5p, hsa-miR-876-3p, hsa-miR-877-3p, hsa-miR-888-3p, hsa-miR-892c-3p, hsa-miR-92a-2-5p, hsa-miR-92a-3p, hsa-miR-95-5p,
hsa-miR-98-3p
